IRF6 (interferon regulatory factor 6)
Homo sapiens, ChEA3 tissue library, colon

Content: genes co-expressed with the factor in samples of this tissue

Co-expressed genes (300):
CDH1, F11R, EPCAM, CDS1, LIPH, PFKFB2, FBXO34, LRRC1, MYO5B, TSPAN3, TPMT, GUCY2C, HEPH, GPA33, PSEN1, MCU, CGN, ZDHHC3, GDE1, HNF4A, GSKIP, PTPN3, CD164, CDC50B, ST14,
CHP1, CDH17, KRT20, DLG3, USH1C, CLDN7, SLC67A2, MMUT, SOWAHC, LGR4, CORO2A, SH3BGRL2, DSG2, ABHD17C, NR1I2, ACSS2, EPS8, CD2AP, RAB11FIP1, GALNT12, MYH14, LGALS4, JOSD1, EFNB2, CNNM4,
TMEM45B, KCNK5, KLF3, C1orf116, GALM, SLC35D1, TMPRSS2, ABCD3, AFTPH, PLEKHB2, GALNT7, DYRK2, NDFIP2, EPB41L4B, PLS1, CAPN5, HIGD1A, SLC25A24, ATP1B1, MAP7, RAB11FIP4, MARVELD3, SLC44A4, MYO1E, FZD5,
MYO1D, LNX2, PLEKHH1, ADCY6, OCLN, TRIM36, GPBP1L1, BAIAP2L1, PTK6, CDC42BPG, EHHADH, TJP3, GPD1L, MAPK13, KIF13B, COL17A1, RETSAT, MISP, CDX1, TM9SF3, DSC2, GALNT3, HHLA2, USP54, COBL,
ATP8B1, DNM2, PTPRR, PLEKHG6, PAQR8, RBM47, NHSL3, ETFA, XK, IL22RA1, SPINT1, CMAS, GOLM1, CASP7, RAVER2, OTULINL, TDP2, SGK2, DCAF11, SEMA4G, MMP15, FAM110C, AHCYL2, CTNND1, UGP2,
SOWAHB, TOX3, INAVA, RNF103, TUFT1, DHX32, TMBIM6, MAL2, B3GNT5, KHNYN, PLEKHA6, CTNNA1, IHH, GHITM, ANKRD9, B4GALNT3, CMTM4, PANK1, ERBB3, SLC35D2, TSPAN8, PPARG, MUC13, CLDN4, UQCRC2,
FAM47E-STBD1, VILL, HSD17B11, PPARA, PLEKHA7, APPL2, GRAMD4, AOC1, ERBB2, PCDH1, IDH1, ELF3, MTMR11, CANT1, PAFAH2, PTPRH, DTX4, VSIG10, SLC35B3, UAP1, PREP, ABHD3, CKMT1A, SERPINB1, NIPAL2,
SH3YL1, KDM1B, KRCC1, NET1, SMPD3, CCDC68, SLC27A2, PAQR5, PLCD3, RASSF6, MOB3B, NAT1, SPINT2, DUSP16, NBR1, EMP1, LIMA1, CEACAM5, CAST, ARHGEF16, PITPNM3, RFLNA, ESRP1, PIK3C2B, LMTK2,
SLC30A1, TTC22, LRRC66, DOP1B, PADI2, MFSD6, SMIM14, PTPRF, SLC35A3, LAMB3, AKR1B10, SUCLG2, POF1B, HOOK1, VIL1, BPNT1, TSPAN15, TMEM181, STK24, PAPSS2, LLGL2, PRR15, MIA2, FER1L6, ARF6,
TMCC3, MXI1, CLIC5, PARM1, ADIPOR2, MBOAT1, CASK, UNC13B, CLRN3, SACK1E, SRI, UGT8, SLC9A2, ACVR1B, MACIR, SYNJ2BP, CDKN2B, AKAP1, CAMK2N1, GRTP1, KIF3B, TLCD4, GRAMD2B, RAPGEFL1, RP11-903H12.5,
ARPIN-AP3S2, VIPR1, BTNL8, ITGB6, SNX9, STX3, VDR, MYO7B, TRIM15, ATP7B, ATP1A1, GPRC5A, FXYD3, NT5C3A, SGPP2, NAT2, TRAK1, CLMN, GFPT1, FUT4, B3GNT3, ABCC3, KDM4A, RNF128, PDCD4,
B4GALT4, EGLN3, PRKCZ, EPS8L3, PEX11A, GCNT1, GNA11, SLC41A2, MALL, FOXA3, CD9, SLC22A23, VPS4B, GJB2, RAB25, TPRG1L, DSP, CXADR, VAV3, CAB39, KIF16B, SLC22A5, ESRRA, SHROOM3, B3GALT5
